GO term: 5'-3' RNA helicase activity
Species: Gallus gallus
Database: Gene Ontology annotations
Description: Unwinding of an RNA helix in the 5' to 3' direction, driven by ATP hydrolysis.
Identifier: GO:0032574
Synonyms: 5' to 3' RNA helicase activity; ATP-dependent 5' to 3' RNA helicase activity; ATP-dependent 5'-3' RNA helicase activity
Parent terms: is a RNA helicase activity
Aspect: molecular function
Evidence codes: IEA electronic annotation; ISS sequence or structural similarity

Genes annotated directly (4):
- IGHMBP2 (immunoglobulin mu binding protein 2): enables, IEA
- MOV10L1 (Mov10 RISC complex RNA helicase like 1): enables, IEA
- MOV10 (Mov10 RISC complex RNA helicase): enables, IEA; ISS
- UPF1 (UPF1, RNA helicase and ATPase): enables, IEA
